Myotis lucifugus: curated Gene Ontology annotations (part 1 of 3)
Source: UniProt-GOA
Evidence codes: ISS sequence or structural similarity

DNA binding (molecular function, GO:0003677)
- PPARGC1A (Peroxisome proliferator-activated receptor gamma coactivator 1-alpha): enables, ISS

DNA binding, bending (molecular function, GO:0008301)
- HMGB3 (High mobility group protein B3): enables, ISS
- HMGB1 (High mobility group protein B1): enables, ISS

DNA-binding transcription factor binding (molecular function, GO:0140297)
- EIF4E (Eukaryotic translation initiation factor 4E): enables, ISS
- LOC102432852 (Eukaryotic translation initiation factor 4E): enables, ISS

G protein-coupled receptor activity (molecular function, GO:0004930)
- F2R (Proteinase-activated receptor 1): enables, ISS

G-protein alpha-subunit binding (molecular function, GO:0001965)
- F2R: enables, ISS

G-protein beta-subunit binding (molecular function, GO:0031681)
- F2R: enables, ISS

N-acetylglucosamine-6-sulfatase activity (molecular function, GO:0008449)
- SULF1 (Extracellular sulfatase): enables, ISS

N-acetyllactosaminide alpha-2,3-sialyltransferase activity (molecular function, GO:0008118)
- ST3GAL6 (Type 2 lactosamine alpha-2,3-sialyltransferase): enables, ISS

RNA polymerase II cis-regulatory region sequence-specific DNA binding (molecular function, GO:0000978)
- NRF1 (Nuclear respiratory factor 1 NLS/DNA-binding dimerisation domain-containing protein): enables, ISS

SH3 domain binding (molecular function, GO:0017124)
- LOC102441540 (Amidohydrolase-related domain-containing protein): enables, ISS

SMAD binding (molecular function, GO:0046332)
- MAGI2 (Membrane-associated guanylate kinase, WW and PDZ domain-containing protein 2): enables, ISS

Wnt-protein binding (molecular function, GO:0017147)
- PTPRO (Receptor-type tyrosine-protein phosphatase O): enables, ISS

actin filament binding (molecular function, GO:0051015)
- GAS2L2 (Growth arrest specific 2 like 2): enables, ISS
- AIF1 (Allograft inflammatory factor 1): enables, ISS

alpha-actinin binding (molecular function, GO:0051393)
- ACTN1 (Actinin alpha 1): enables, ISS

amyloid-beta binding (molecular function, GO:0001540)
- TGFB2 (Transforming growth factor beta): enables, ISS

arylsulfatase activity (molecular function, GO:0004065)
- SULF1: enables, ISS

beta-1 adrenergic receptor binding (molecular function, GO:0031697)
- MAGI2: enables, ISS

bubble DNA binding (molecular function, GO:0000405)
- HMGB1: enables, ISS

calcium ion binding (molecular function, GO:0005509)
- PPP3CB (Serine/threonine-protein phosphatase): enables, ISS
- CLEC3B (C-type lectin domain-containing protein): enables, ISS
- TNNC1 (Troponin C, slow skeletal and cardiac muscles): enables, ISS

calmodulin binding (molecular function, GO:0005516)
- PPP3CB: enables, ISS

calmodulin-dependent protein phosphatase activity (molecular function, GO:0033192)
- PPM1F (Protein phosphatase 1F): enables, ISS

chemoattractant activity (molecular function, GO:0042056)
- VEGFA (Vascular endothelial growth factor A): enables, ISS
- LOC102437330 (C-C motif chemokine): enables, ISS

chemokine activity (molecular function, GO:0008009)
- LOC102437330: enables, ISS

chitin binding (molecular function, GO:0008061)
- LOC102417491 (Chitinase-3-like protein 1): enables, ISS

cholesterol binding (molecular function, GO:0015485)
- APOD (Apolipoprotein D): enables, ISS

chondroitin sulfate binding (molecular function, GO:0035374)
- LOC102441540: enables, ISS

chromatin DNA binding (molecular function, GO:0031490)
- PPARGC1A: enables, ISS

chromatin binding (molecular function, GO:0003682)
- MED1 (Mediator of RNA polymerase II transcription subunit 1): enables, ISS

cis-regulatory region sequence-specific DNA binding (molecular function, GO:0000987)
- HMGB2 (High mobility group protein B2): enables, ISS

copper ion binding (molecular function, GO:0005507)
- LOC102429790 (Amine oxidase): enables, ISS

creatine kinase activity (molecular function, GO:0004111)
- CKM (Creatine kinase M-type): enables, ISS

cysteine-type endopeptidase activity (molecular function, GO:0004197)
- CASP8 (Caspase-8): enables, ISS

cysteine-type endopeptidase inhibitor activity involved in apoptotic process (molecular function, GO:0043027)
- GAS6 (Growth arrest-specific protein 6): enables, ISS

cytokine activity (molecular function, GO:0005125)
- VEGFA: enables, ISS

cytoskeletal adaptor activity (molecular function, GO:0008093)
- GAS2L2: enables, ISS
- GAS2L1 (Growth arrest specific 2 like 1): enables, ISS

cytoskeletal protein binding (molecular function, GO:0008092)
- NEBL (SH3 domain-containing protein): enables, ISS

diamine oxidase activity (molecular function, GO:0052597)
- LOC102429790: enables, ISS

enzyme binding (molecular function, GO:0019899)
- EIF4E: enables, ISS
- PPP3CB: enables, ISS
- LOC102432852: enables, ISS

eukaryotic initiation factor 4E binding (molecular function, GO:0008190)
- EIF4EBP1 (Eukaryotic translation initiation factor 4E binding protein 1): enables, ISS
- ANGEL1 (RNA 2',3'-cyclic phosphatase ANGEL1): enables, ISS

eukaryotic initiation factor 4G binding (molecular function, GO:0031370)
- EIF4E: enables, ISS
- LOC102432852: enables, ISS

fibronectin binding (molecular function, GO:0001968)
- VEGFA: enables, ISS

four-way junction DNA binding (molecular function, GO:0000400)
- HMGB3: enables, ISS
- HMGB1: enables, ISS

growth factor activity (molecular function, GO:0008083)
- VEGFA: enables, ISS

guanyl-nucleotide exchange factor activity (molecular function, GO:0005085)
- ARHGEF15 (DH domain-containing protein): enables, ISS

heparin binding (molecular function, GO:0008201)
- VEGFA: enables, ISS
- LOC102429790: enables, ISS
- CLEC3B: enables, ISS

hyaluronan synthase activity (molecular function, GO:0050501)
- HAS2 (Hyaluronan synthase 2): enables, ISS

hyaluronic acid binding (molecular function, GO:0005540)
- HYAL2 (Hyaluronidase): enables, ISS

hyaluronoglucuronidase activity (molecular function, GO:0033906)
- HYAL2: enables, ISS

hyalurononglucosaminidase activity (molecular function, GO:0004415)
- HYAL1 (Hyaluronidase): enables, ISS
- HYAL2: enables, ISS

identical protein binding (molecular function, GO:0042802)
- TGFB3 (Transforming growth factor beta): enables, ISS
- LOC102441540: enables, ISS

kinase activity (molecular function, GO:0016301)
- LOC102437330: enables, ISS

lipoprotein lipase activity (molecular function, GO:0004465)
- LPL (Lipoprotein lipase): enables, ISS

metalloendopeptidase activity (molecular function, GO:0004222)
- MME (Neprilysin): enables, ISS

microtubule binding (molecular function, GO:0008017)
- GAS2L2: enables, ISS
- GAS2L1: enables, ISS

non-sequence-specific DNA binding, bending (molecular function, GO:0044378)
- HMGB1: enables, ISS

nuclear thyroid hormone receptor binding (molecular function, GO:0046966)
- MED1: enables, ISS

outward rectifier potassium channel activity (molecular function, GO:0015271)
- KCNK2 (Potassium channel domain-containing protein): enables, ISS

peptide binding (molecular function, GO:0042277)
- MME: enables, ISS

peptidyl-prolyl cis-trans isomerase activity (molecular function, GO:0003755)
- PPIB (Peptidyl-prolyl cis-trans isomerase): enables, ISS

phosphatase binding (molecular function, GO:0019902)
- MAGI2: enables, ISS

phosphatidate cytidylyltransferase activity (molecular function, GO:0004605)
- CDS1 (Phosphatidate cytidylyltransferase): enables, ISS

phosphatidylinositol 3-kinase binding (molecular function, GO:0043548)
- TYRO3 (Tyrosine-protein kinase receptor TYRO3): enables, ISS

phosphatidylinositol-3-phosphate phosphatase activity (molecular function, GO:0004438)
- MTMR1 (phosphatidylinositol-3,5-bisphosphate 3-phosphatase): enables, ISS

phosphatidylinositol-4,5-bisphosphate phospholipase C activity (molecular function, GO:0004435)
- PLCG2 (1-phosphatidylinositol 4,5-bisphosphate phosphodiesterase gamma): enables, ISS

phosphatidylserine binding (molecular function, GO:0001786)
- GAS6: enables, ISS

phospholipase activator activity (molecular function, GO:0016004)
- LOC102437330: enables, ISS

phospholipase binding (molecular function, GO:0043274)
- PLA2R1 (Secretory phospholipase A2 receptor): enables, ISS

phospholipid binding (molecular function, GO:0005543)
- F3 (Tissue factor): enables, ISS

platelet-derived growth factor receptor binding (molecular function, GO:0005161)
- VEGFA: enables, ISS

potassium ion leak channel activity (molecular function, GO:0022841)
- KCNK2: enables, ISS

prostaglandin-I synthase activity (molecular function, GO:0008116)
- PTGIS (Prostacyclin synthase): enables, ISS

protein binding (molecular function, GO:0005515)
- TGFB1 (Transforming growth factor beta): enables, ISS

protein domain specific binding (molecular function, GO:0019904)
- ANGEL1: enables, ISS

protein homodimerization activity (molecular function, GO:0042803)
- ACTN1: enables, ISS
- TGFB2: enables, ISS
- PTPRO: enables, ISS
- NRF1: enables, ISS

protein kinase activity (molecular function, GO:0004672)
- LOC102437330: enables, ISS

protein phosphatase 2B binding (molecular function, GO:0030346)
- PPP3CB: enables, ISS

protein serine/threonine kinase activator activity (molecular function, GO:0043539)
- CCND1 (Cyclin D1): enables, ISS

protein serine/threonine phosphatase activity (molecular function, GO:0004722)
- PPM1F: enables, ISS

protein tyrosine kinase activity (molecular function, GO:0004713)
- TYRO3: enables, ISS

protein tyrosine phosphatase activity (molecular function, GO:0004725)
- PTPRO: enables, ISS

protein-macromolecule adaptor activity (molecular function, GO:0030674)
- GAS6: enables, ISS

putrescine oxidase activity (molecular function, GO:0050232)
- LOC102429790: enables, ISS

receptor ligand activity (molecular function, GO:0048018)
- VEGFA: enables, ISS
- GAS6: enables, ISS

receptor signaling protein tyrosine kinase inhibitor activity (molecular function, GO:0030294)
- HYAL2: enables, ISS

serine-type peptidase activity (molecular function, GO:0008236)
- HPN (Serine protease hepsin): enables, ISS

signaling receptor activity (molecular function, GO:0038023)
- PLA2R1: enables, ISS

signaling receptor binding (molecular function, GO:0005102)
- TGFB2: enables, ISS
- GAS6: enables, ISS

signaling receptor complex adaptor activity (molecular function, GO:0030159)
- MAGI2: enables, ISS

supercoiled DNA binding (molecular function, GO:0097100)
- HMGB1: enables, ISS

thioredoxin-dependent peroxiredoxin activity (molecular function, GO:0140824)
- PRDX1 (Peroxiredoxin-1): enables, ISS

transcription coactivator activity (molecular function, GO:0003713)
- PPARGC1A: enables, ISS
- MED1: enables, ISS

transcription coregulator activity (molecular function, GO:0003712)
- MED1: enables, ISS

transcription corepressor activity (molecular function, GO:0003714)
- HDAC3 (Histone deacetylase 3): enables, ISS
- MED1: enables, ISS

transforming growth factor beta binding (molecular function, GO:0050431)
- TGFBR1 (TGF-beta receptor type-1): enables, ISS
- TGFB3: enables, ISS

transforming growth factor beta receptor activity, type I (molecular function, GO:0005025)
- TGFBR1: enables, ISS

transforming growth factor beta receptor binding (molecular function, GO:0005160)
- TGFB2: enables, ISS

type I transforming growth factor beta receptor binding (molecular function, GO:0034713)
- TGFB3: enables, ISS
- TGFB1: enables, ISS

type II activin receptor binding (molecular function, GO:0070699)
- MAGI2: enables, ISS

type II transforming growth factor beta receptor binding (molecular function, GO:0005114)
- TGFB2: enables, ISS
- TGFB3: enables, ISS
- TGFB1: enables, ISS

type III transforming growth factor beta receptor binding (molecular function, GO:0034714)
- TGFB2: enables, ISS
- TGFB3: enables, ISS
- TGFB1: enables, ISS

vascular endothelial growth factor receptor 1 binding (molecular function, GO:0043183)
- VEGFA: enables, ISS

vascular endothelial growth factor receptor 2 binding (molecular function, GO:0043184)
- VEGFA: enables, ISS

vascular endothelial growth factor receptor binding (molecular function, GO:0005172)
- VEGFA: enables, ISS

vinculin binding (molecular function, GO:0017166)
- ACTN1: enables, ISS

virus receptor activity (molecular function, GO:0001618)
- HYAL1: NOT enables, ISS in interaction with taxon 11746
- HYAL2: enables, ISS

zinc ion binding (molecular function, GO:0008270)
- MME: enables, ISS

Z disc (cellular component, GO:0030018)
- NEBL: located in, ISS

actin filament (cellular component, GO:0005884)
- AIF1: colocalizes with, ISS

apical plasma membrane (cellular component, GO:0016324)
- PTPRO: located in, ISS
- HYAL2: located in, ISS

axon (cellular component, GO:0030424)
- MME: located in, ISS

basal plasma membrane (cellular component, GO:0009925)
- TACSTD2 (Tumor-associated calcium signal transducer 2): located in, ISS

bicellular tight junction (cellular component, GO:0005923)
- ACTN1: located in, ISS
- MAGI2: located in, ISS
- LOC102429790: located in, ISS

blood microparticle (cellular component, GO:0072562)
- TGFB1: located in, ISS

brush border (cellular component, GO:0005903)
- MME: located in, ISS

calcineurin complex (cellular component, GO:0005955)
- PPP3CB: part of, ISS

caveola (cellular component, GO:0005901)
- PTGIS: located in, ISS

cell body (cellular component, GO:0044297)
- ACTA2 (Actin alpha 2, smooth muscle): located in, ISS (part of mesenchymal stem cell)
- ACTC1 (Actin alpha cardiac muscle 1): located in, ISS (part of mesenchymal stem cell)
- LOC102441540: located in, ISS
- ACTG2 (Actin gamma 2, smooth muscle): located in, ISS (part of mesenchymal stem cell)

cell leading edge (cellular component, GO:0031252)
- ACTN1: located in, ISS

cell surface (cellular component, GO:0009986)
- HPN: located in, ISS
- F3: located in, ISS
- BMP2 (Bone morphogenetic protein 2): located in, ISS
- VEGFA: located in, ISS
- SULF1: located in, ISS
- TGFB1: located in, ISS

cell-cell contact zone (cellular component, GO:0044291)
- FLCN (Folliculin): colocalizes with, ISS
- PKP4 (Plakophilin 4): colocalizes with, ISS

cell-cell junction (cellular component, GO:0005911)
- HPN: located in, ISS (part of spiral ganglion neuron)
- PKP4: located in, ISS

chromatin (cellular component, GO:0000785)
- HMGB2: located in, ISS

cis-Golgi network (cellular component, GO:0005801)
- ANGEL1: located in, ISS

cyclin-dependent protein kinase holoenzyme complex (cellular component, GO:0000307)
- CCND1: part of, ISS

cytoplasm (cellular component, GO:0005737)
- FLCN: located in, ISS
- ACTA2: located in, ISS (part of mesenchymal stem cell)
- MAGI2: located in, ISS
- HPN: located in, ISS
- GAS2L2: located in, ISS
- AIF1: located in, ISS
- EIF4E: located in, ISS
- PKP4: located in, ISS
- LOC102417491: located in, ISS
- VEGFA: located in, ISS
- ACTC1: located in, ISS (part of mesenchymal stem cell)
- FNIP2 (UDENN FNIP1/2-type domain-containing protein): located in, ISS
- LOC102437330: located in, ISS
- HSP90AA1 (Histidine kinase/HSP90-like ATPase domain-containing protein): located in, ISS
- MTMR1: located in, ISS
- GAS2L1: located in, ISS
- CLEC3B: located in, ISS
- TFE3 (BHLH domain-containing protein): located in, ISS
- PRDX1: located in, ISS
- ACTG2: located in, ISS (part of mesenchymal stem cell)
- GAS6: located in, ISS
- TGFB1: located in, ISS
- LOC102432852: located in, ISS
- HMGB2: located in, ISS
- MME: located in, ISS
- ARHGEF15: located in, ISS

cytoplasmic side of plasma membrane (cellular component, GO:0009898)
- PKP4: located in, ISS

cytoplasmic vesicle (cellular component, GO:0031410)
- HYAL1: located in, ISS
- HYAL2: located in, ISS

cytoskeleton (cellular component, GO:0005856)
- PKP4: located in, ISS

cytosol (cellular component, GO:0005829)
- AIF1: located in, ISS
- EIF4EBP1: located in, ISS
- PPM1F: located in, ISS
- LOC102437330: located in, ISS
- ANGEL1: located in, ISS
- LOC102441540: located in, ISS
- HYAL2: located in, ISS

cytosolic ribosome (cellular component, GO:0022626)
- APOD: located in, ISS

dendrite (cellular component, GO:0030425)
- APOD: located in, ISS
- MME: located in, ISS
- ARHGEF15: located in, ISS

dendritic spine (cellular component, GO:0043197)
- PTPRO: located in, ISS

dense body (cellular component, GO:0097433)
- ACTN1: located in, ISS

desmosome (cellular component, GO:0030057)
- PKP4: located in, ISS

endocytic vesicle (cellular component, GO:0030139)
- HYAL2: located in, ISS

endoplasmic reticulum (cellular component, GO:0005783)
- CDS1: located in, ISS
- LOC102417491: located in, ISS
- ANGEL1: located in, ISS
- PTGIS: located in, ISS
- SULF1: located in, ISS

endoplasmic reticulum membrane (cellular component, GO:0005789)
- HPN: located in, ISS
- CDS1: located in, ISS
- CANX (Calnexin): located in, ISS
- TYRO3: located in, ISS

exocytic vesicle (cellular component, GO:0070382)
- LOC102441540: colocalizes with, ISS

extracellular matrix (cellular component, GO:0031012)
- TGFB2: located in, ISS
- F3: located in, ISS
- TGFB3: located in, ISS

extracellular region (cellular component, GO:0005576)
- IBSP (Integrin-binding sialoprotein): located in, ISS
- TGFB2: located in, ISS
- APOD: located in, ISS
- F3: located in, ISS
- LOC102417491: located in, ISS
- VEGFA: located in, ISS
- LOC102429790: located in, ISS
- LOC102437330: located in, ISS
- CLEC3B: located in, ISS
- LOC102441540: located in, ISS
- SULF1: located in, ISS
- CKM: located in, ISS
- HYAL1: located in, ISS
- GAS6: located in, ISS
- TGFB1: located in, ISS
- HMGB2: located in, ISS

filamentous actin (cellular component, GO:0031941)
- LOC102441540: part of, ISS

filopodium (cellular component, GO:0030175)
- ACTA2: located in, ISS (part of mesenchymal stem cell)
- ACTC1: located in, ISS (part of mesenchymal stem cell)
- ACTG2: located in, ISS (part of mesenchymal stem cell)

focal adhesion (cellular component, GO:0005925)
- ACTN1: located in, ISS

granular component (cellular component, GO:0001652)
- CLEC3B: located in, ISS

growth cone (cellular component, GO:0030426)
- LOC102441540: located in, ISS

hyaluranon cable (cellular component, GO:0036117)
- HYAL1: located in, ISS

inner dense plaque of desmosome (cellular component, GO:0090637)
- ACTN1: located in, ISS

lamellipodium (cellular component, GO:0030027)
- ACTA2: located in, ISS (part of mesenchymal stem cell)
- ACTN1: located in, ISS
- AIF1: located in, ISS
- ACTC1: located in, ISS (part of mesenchymal stem cell)
- LOC102441540: located in, ISS
- ACTG2: located in, ISS (part of mesenchymal stem cell)

lateral plasma membrane (cellular component, GO:0016328)
- ACTN1: located in, ISS
- PTPRO: located in, ISS
- TACSTD2: located in, ISS

lysosome (cellular component, GO:0005764)
- HYAL1: located in, ISS
- HYAL2: located in, ISS

mediator complex (cellular component, GO:0016592)
- MED1: part of, ISS

membrane (cellular component, GO:0016020)
- TGFBR1: located in, ISS

membrane raft (cellular component, GO:0045121)
- SULF1: located in, ISS
- HYAL2: located in, ISS

microtubule (cellular component, GO:0005874)
- GAS2L2: colocalizes with, ISS
- GAS2L1: colocalizes with, ISS

microvillus (cellular component, GO:0005902)
- HYAL2: located in, ISS

midbody (cellular component, GO:0030496)
- FLCN: colocalizes with, ISS
- PKP4: colocalizes with, ISS

mitochondrial inner membrane (cellular component, GO:0005743)
- MT-CYB (Cytochrome b): located in, ISS

mitotic spindle (cellular component, GO:0072686)
- PKP4: located in, ISS

myosin filament (cellular component, GO:0032982)
- ACTG2: located in, ISS

neuron projection terminus (cellular component, GO:0044306)
- MME: located in, ISS

neuronal cell body (cellular component, GO:0043025)
- HPN: located in, ISS
- APOD: located in, ISS

nuclear envelope (cellular component, GO:0005635)
- TYRO3: located in, ISS

nuclear membrane (cellular component, GO:0031965)
- HPN: colocalizes with, ISS

nucleolus (cellular component, GO:0005730)
- MED1: located in, ISS

nucleus (cellular component, GO:0005634)
- FLCN: located in, ISS
- MAGI2: located in, ISS
- AIF1: located in, ISS
- NRF1: located in, ISS
- TYRO3: located in, ISS
- ANGEL1: located in, ISS
- HSP90AA1: located in, ISS
- PTGIS: located in, ISS
- PPARGC1A: located in, ISS
- TFE3: located in, ISS
- CCND1: located in, ISS
- MED1: located in, ISS
- ACTR6 (Actin-related protein 6): located in, ISS
- TGFB1: located in, ISS
- HMGB2: located in, ISS
- MEGF8 (Multiple epidermal growth factor-like domains protein 8): located in, ISS (part of fibroblast)
- PROX1 (Prospero domain-containing protein): located in, ISS

outer dense plaque of desmosome (cellular component, GO:0090636)
- ACTN1: located in, ISS

perinuclear region of cytoplasm (cellular component, GO:0048471)
- MAGI2: located in, ISS
- APOD: located in, ISS
- EIF4E: located in, ISS
- PKP4: located in, ISS
- ANGEL1: located in, ISS
- LOC102432852: located in, ISS
- HYAL2: located in, ISS

phagocytic cup (cellular component, GO:0001891)
- AIF1: located in, ISS

plasma membrane (cellular component, GO:0005886)
- FLCN: located in, ISS
- MAGI2: located in, ISS
- HPN: located in, ISS
- PLCG2: located in, ISS
- PKP4: located in, ISS
- PTPRO: located in, ISS
- KCNK2: located in, ISS
- LOC102429790: located in, ISS
- PLA2R1: located in, ISS
- MTMR1: located in, ISS
- MME: located in, ISS
- HYAL2: located in, ISS

postsynaptic density (cellular component, GO:0014069)
- MAGI2: located in, ISS

protein-containing complex (cellular component, GO:0032991)
- PPM1F: part of, ISS
- PPIB: part of, ISS

ripoptosome (cellular component, GO:0097342)
- CASP8: part of, ISS

ruffle membrane (cellular component, GO:0032587)
- AIF1: colocalizes with, ISS

sarcolemma (cellular component, GO:0042383)
- ACTN1: located in, ISS

secretory granule (cellular component, GO:0030141)
- VEGFA: located in, ISS

slit diaphragm (cellular component, GO:0036057)
- MAGI2: located in, ISS

smooth muscle dense body (cellular component, GO:0030486)
- ACTN1: located in, ISS

spindle midzone (cellular component, GO:0051233)
- PKP4: located in, ISS

spindle pole (cellular component, GO:0000922)
- PKP4: located in, ISS

stress fiber (cellular component, GO:0001725)
- ACTN1: located in, ISS
- GAS2L2: colocalizes with, ISS
- GAS2L1: colocalizes with, ISS
- NEBL: located in, ISS

synapse (cellular component, GO:0045202)
- MAGI2: located in, ISS
- MME: located in, ISS

synaptic vesicle (cellular component, GO:0008021)
- MME: located in, ISS

terminal web (cellular component, GO:1990357)
- ACTN1: located in, ISS

vesicle (cellular component, GO:0031982)
- IBSP: located in, ISS

zonula adherens (cellular component, GO:0005915)
- ACTN1: located in, ISS

ATP biosynthetic process (biological process, GO:0006754)
- TGFB1: involved in, ISS

B cell chemotaxis (biological process, GO:0035754)
- GAS6: involved in, ISS

BMP signaling pathway (biological process, GO:0030509)
- BMP2: involved in, ISS
- MEGF8: involved in, ISS (results in morphogenesis of ophthalmic nerve)

CDP-diacylglycerol biosynthetic process (biological process, GO:0016024)
- CDS1: involved in, ISS

DNA damage response (biological process, GO:0006974)
- CCND1: involved in, ISS

DNA geometric change (biological process, GO:0032392)
- HMGB3: involved in, ISS
- HMGB1: involved in, ISS

G protein-coupled receptor signaling pathway (biological process, GO:0007186)
- F2R: involved in, ISS

G1/S transition of mitotic cell cycle (biological process, GO:0000082)
- CCND1: involved in, ISS

Rac protein signal transduction (biological process, GO:0016601)
- AIF1: involved in, ISS
